# HT1080

Organism: Homo sapiens
Source: Enrichr library NCI-60 Cancer Cell Lines
Set type: genes highly expressed in a cancer cell line relative to other lines
Resource: http://biogps.org/downloads/

Genes (380):
AAGAB, AASDHPPT, ABCF2, ABHD5, ABL2, ABTB2, ADGRE2, ADPRM, ADTRP, AEN, AGO3, AK2, AKAP11, AKAP8, AKAP8L, ALLC, ANAPC13, ANKRA2, ANKRD11, AOC2, AQR, ARIH1, ARIH2, ARK2N, ARPP19,
ASNS, ATF3, ATP2B1, ATP2C1, ATP5F1C, ATXN3, BAGE, BBS10, BBX, BCAR3, BRAP, C2orf68, C5AR1, CALCOCO1, CALCOCO2, CAMK1D, CCNH, CCNT1, CCZ1B, CD59, CDC37L1, CDK4, CDV3, CEBPZ, CES3,
CHAC1, CIAO2B, CNOT4, COA1, COG5, CREM, CRIPT, CSNK2A2, CSRNP2, CSTA, CTAG2, DCAF16, DDX18, DDX31, DDX3Y, DHRS2, DIAPH2, DICER1, DIS3, DMBT1, DOCK9, DPH5, DRD5, DSC1, DUSP5,
E2F4, EDA2R, EFL1, EIF1, EIF2S1, EIF3I, EIF3M, ELK3, EMG1, ERCC4, ERCC6, ETF1, EXT2, FAM114A2, FAM168B, FBXO42, FERRY3, FHOD3, FPR2, GAGE1, GAGE3, GDAP2, GFPT2, GGNBP2, GLT8D2,
GNL3L, GOLGA8B, GOSR1, GOSR2, GPATCH8, GPHN, GPR87, GSK3B, H1-2, H1-4, HCFC2, HES1, HEXIM1, HIF1AN, HIVEP2, HMGA2, HMOX1, HRH1, HSD11B1, HSPA4, HSPBAP1, HTR1D, IFT20, IL11, IL12A,
IL24, INHBE, INTS12, IQCB1, ITPK1, ITPR1, ITSN2, KCNJ15, KDM7A, KHDC4, KIAA0753, KLF10, KLF2, KLHL29, KPNA1, KPNA3, KPNA4, KRABD4, KRT10, LAMTOR3, LARS1, LINC00115, LIPT1, LOC51152, LPCAT3,
LYSET, M6PR, MAD1L1, MAGEB2, MAK16, MAOA, MARK3, MARS1, MBD1, MCC, MDM2, MED1, MED28, METTL3, METTL8, MMP1, MOAP1, MPHOSPH8, MRPS31, MTF1, MTMR11, MTMR9, MTRF1, MTRR, N4BP2L2,
NAA15, NAP1L1, NBR1, NCBP2, NEAT1, NEDD4L, NFAT5, NFIL3, NGDN, NIP7, NLRP1, NMT2, NOAZFP, NOC3L, NOP10, NPR2, NR1D2, NR3C1, NUFIP1, NUP58, NXT2, OGFOD1, OGT, OLAH, OSGEPL1,
OTUD3, PAK1IP1, PARP4, PDCD11, PEX12, PGF, PGPEP1, PHC1, PICALM, POLG2, POLR1D, POLR1F, PPM1A, PPP1R15A, PPP4R3A, PREPL, PSMD14, PTCD2, PTPN11, PTPN22, PTPRE, PUM3, PUS3, PVR, PVT1,
PYROXD1, R3HCC1L, RABEPK, RABGAP1, RABGGTB, RAE1, RARS1, RASA2, RBBP5, RER1, RHOB, RINT1, RIOK3, RIOX2, RIPK1, RLIG1, RNF113A, RNF17, RNF220, RNF41, RNF7, RNMT, ROBO4, RPE, RPL28,
RPL31, RPL37A, RPS21, RRAGA, RRN3, RRN3P1, RSAD1, RSL24D1, RTL8A, RUNX1, RUNX3, SAP30L-AS1, SEC23IP, SEL1L, SENP5, SERPINB8, SETX, SGPL1, SIRT6, SLC25A36, SLC25A37, SLC33A1, SLC35E1, SLC35G2, SLC39A14,
SLC66A1, SLC7A1, SMAD3, SMAD5, SMIM7, SNAPC1, SNHG32, SNW1, SNX1, SP140L, SPRR2B, SSX3, STAM2, STK4, STX1A, SUPT6H, SUPT7L, SYNJ2BP, TAF1, TAF1A, TAF1D, TAF9, TBC1D15, TBC1D8, TBK1,
TBL1X, TES, TFAM, TFCP2, THADA, TIE1, TIGAR, TIMM9, TMEM268, TNFRSF10B, TNPO1, TOR1B, TOX4, TREM1, TRIAP1, TRIM13, TRMT13, TSC22D1, TSR1, TTC17, TTC4, TTPAL, TWNK, TXLNGY, TXNIP,
TXNL4B, UBE2B, UBE2G2, UBIAD1, UBL5, UBXN7, UCN, UEVLD, USP36, UTP25, UTP6, VCX2, VEGFA, VEZF1, VPS53, VRK3, WBP4, WDR3, WDR48, WDR5B, WIPF2, WNK1, XPO4, YRDC, ZBED8,
ZBTB38, ZBTB40, ZBTB43, ZC3H15, ZFP64, ZFP69B, ZKSCAN8, ZMAT3, ZMYM6, ZNF112, ZNF12, ZNF136, ZNF14, ZNF148, ZNF175, ZNF202, ZNF235, ZNF274, ZNF35, ZNF419, ZNF426, ZNF473, ZNF550, ZNF551, ZNF562,
ZNF586, ZNF609, ZNF710, ZNHIT6, ZPR1
